Compounds and their targets, DGIdb
Organism: Homo sapiens

ST-162: BRAF (JAX-CKB); PTEN (JAX-CKB)
WEHI-539: BRAF (JAX-CKB); PTEN (JAX-CKB); PIK3CA (JAX-CKB)
unspecified IGF-1R antibody: BRAF (JAX-CKB); PTEN (JAX-CKB); TP53 (JAX-CKB)
PLX8394: BRAF (JAX-CKB, OncoKB, TTD); FBXW7 (JAX-CKB); NRAS (JAX-CKB)
BRAFV600/PI3K INHIBITOR ASN003: BRAF (JAX-CKB, TTD); PIK3CA (JAX-CKB); PTEN (JAX-CKB)
BMS-908662: BRAF (TTD)
BRAF(V600E) KINASE INHIBITOR RO5212054: BRAF (inhibitor; CancerCommons, MyCancerGenome)
PLX-8394: BRAF (inhibitor; ChEMBL)
RAF-265: BRAF (inhibitor; ChEMBL); KDR (inhibitor; ChEMBL)
LXH254: BRAF (inhibitor; ChEMBL); RAF1 (inhibitor; ChEMBL)
RG-7256: BRAF (inhibitor; ChEMBL, TTD)
ARQ-736: BRAF (inhibitor; ChEMBL, TTD); RAF1 (inhibitor; ChEMBL)
COMPOUND 2 [PMID: 26061392]: BRAF (inhibitor; GuideToPharmacology)
LUT014: BRAF (inhibitor; GuideToPharmacology)
SB590885: BRAF (inhibitor; GuideToPharmacology, JAX-CKB); RAF1 (inhibitor; GuideToPharmacology)
ARQ736: BRAF (inhibitor; MyCancerGenome, TALC)
XL281: BRAF (inhibitor; MyCancerGenome, TdgClinicalTrial); RAF1 (inhibitor; MyCancerGenome, TdgClinicalTrial); ARAF (inhibitor; MyCancerGenome, TdgClinicalTrial)
Platinum Agent: BRCA1 (CGI); BRCA2 (CGI); PALB2 (CGI)
TAXANE COMPOUND: BRCA1 (CIViC); AR (CIViC); BIRC5 (CIViC)
QUARFLOXIN: BRCA1 (CIViC); BRCA2 (CIViC); NCL (TTD)
N-(3-PHENYLPROPYL)BENZAMIDE: BRCA1 (DTC)
WISTIN: BRCA1 (DTC)
7-O-ACETYLAFROMOSIN: BRCA1 (DTC)
GLABRIDIN: BRCA1 (DTC)
GAMMA-FAGARINE: BRCA1 (DTC)
NSC-88165: BRCA1 (DTC)
DNDI1417353: BRCA1 (DTC)
7,4'-DIMETHOXYISOFLAVONE: BRCA1 (DTC)
7,3',4'-TRIMETHOXYISOFLAVONE: BRCA1 (DTC)
DNDI1417078: BRCA1 (DTC)
7-HYDROXYFLAVONE: BRCA1 (DTC)
2-PHENYLQUINOLINE: BRCA1 (DTC)
DNDI1418024: BRCA1 (DTC)
P-HYDROXYPHENETHYL ANISATE: BRCA1 (DTC); ATAD5 (DTC)
THUNBERGINOL E: BRCA1 (DTC); ATAD5 (DTC)
GNF-PF-860: BRCA1 (DTC); ATAD5 (DTC); RAB9A (DTC)
PT-101: BRCA1 (DTC); EHMT2 (DTC); ALDH1A1 (DTC)
GNF-PF-1577: BRCA1 (DTC); GMNN (DTC)
RIBOFLAVIN: BRCA1 (DTC); HSD17B10 (DTC)
DNDI1417484: BRCA1 (DTC); RAB9A (DTC)
